Organism: Mus musculus
Source: Mouse Genome Informatics, Mammalian Phenotype annotations of single-gene genotypes
Further genes annotated only to more specific terms: 944

Genes whose perturbation gives this phenotype (11):
- Rnf212 (ring finger protein 212): Rnf212<repro57>/Rnf212<repro57>
- Cdk16 (cyclin dependent kinase 16): Cdk16<tm1.2Stge>/Cdk16<tm1.2Stge> PMID:22184064
- Map2 (microtubule-associated protein 2): Map2<repro4>/Map2<repro4>
- Esr2 (estrogen receptor 2 (beta)): Esr2<tm1Mma>/Esr2<tm1Mma> PMID:15044378; Esr2<tm1Mma>/Esr2<+> PMID:15044378
- Rspo1 (R-spondin 1): Rspo1<tm1Mcch>/Rspo1<tm1Mcch> PMID:24036309
- Ehd1 (EH-domain containing 1): Ehd1<tm1.2Haba>/Ehd1<tm1.2Haba> PMID:20359371
- Styx (serine/threonine/tyrosine interaction protein): Styx<tm1.1Jedi>/Styx<tm1.1Jedi> PMID:11842224
- Catsperd (cation channel sperm associated auxiliary subunit delta): Catsperd<tm1.1Clph>/Catsperd<tm1.1Clph> PMID:21224844
- Pafah1b1 (platelet-activating factor acetylhydrolase, isoform 1b, subunit 1): Pafah1b1<Gt(IRESBetageo)1Hha>/Pafah1b1<Gt(IRESBetageo)1Hha> PMID:13129914
- Prdm9 (PR domain containing 9): Prdm9<M1045Lja>/Prdm9<M1045Lja> PMID:22258617
- Prdm1 (PR domain containing 1, with ZNF domain): Prdm1<tm1.1Clme>/Prdm1<tm1.1Liz> PMID:19737919

Phenotype: abnormal germ cell morphology
any structural anomaly of the germ cell, that is, any of the reproductive (generative) cells of a multicellular organism, whether they are undifferentiated or fully differentiated
Identifier: MP:0002208
Parent terms: is a abnormal gametogenesis; is a abnormal foam cell morphology
Child terms with annotated genes: abnormal gametes (788); decreased germ cell number (705); abnormal female germ cell morphology (147); abnormal male germ cell morphology (865); abnormal primordial germ cell morphology (33)
